Therapeutic Target Database, literature-reported target

Drugs by highest clinical status
Investigative: norfluoxetine (inhibitor (gating inhibitor)); [14C]TEA (blocker (channel blocker))

Function: The channel opens in response to the voltage difference across the membrane, forming a potassium-selective channel through which potassium ions pass in accordance with their electrochemical gradient. Can form functional homotetrameric channels and heterotetrameric channels that contain variable proportions of KCNC2, and possibly other family members as well. Contributes to fire sustained trains of very brief action potentials at high frequency in pallidal neurons. Voltage-gated potassium channel that plays an important role in the rapid repolarization of fast-firing brain neurons.
Class: Voltage-gated ion channel
Synonyms: Voltage-gated potassium channel subunit Kv4; Voltage-gated potassium channel subunit Kv3.1; Potassium voltage-gated channel subfamily C member 1; NGK2
Gene: KCNC1
Target: Voltage-gated potassium channel Kv3.1 (KCNC1)
